positive regulation of microglial cell activation
Rattus norvegicus, Gene Ontology annotations

Any process that activates or increases the frequency, rate or extent of microglial cell activation.

Identifier: GO:1903980
Synonyms: up regulation of microglial cell activation; up-regulation of microglial cell activation; upregulation of microglial cell activation
Parent terms: is a positive regulation of macrophage activation; is a positive regulation of neuroinflammatory response; is a regulation of microglial cell activation
Regulates: positively regulates microglial cell activation
Aspect: biological process
Evidence codes: IBA biological aspect of ancestor; IEA electronic annotation; IMP mutant phenotype; ISO sequence orthology

Genes annotated directly (8):
- Mmp8 (matrix metallopeptidase 8): acts upstream of, ISO
- Kcnn4 (potassium calcium-activated channel subfamily N member 4): involved in, IMP PMID:21750563
- Lrrk2 (leucine-rich repeat kinase 2): involved in, IMP PMID:22302802
- Ttbk1 (tau tubulin kinase 1): involved in, ISO
- Tafa3 (TAFA chemokine like family member 3): acts upstream of or within, ISO | involved in, IBA
- Stap1 (signal transducing adaptor family member 1): involved in, ISO
- Ctsc (cathepsin C): acts upstream of or within, ISO
- Trem2 (triggering receptor expressed on myeloid cells 2): involved in, IEA; ISO
